Organism: Homo sapiens
Source: MSigDB 2026.2.Hs, GO cellular component

Members (16):
CNOT1, CNOT10, CNOT11, CNOT12, CNOT2, CNOT3, CNOT4, CNOT6, CNOT6L, CNOT7, CNOT8, CNOT9, CPEB3, PATL1, TOB1, ZFP36

Gene list: GOCC_CCR4_NOT_COMPLEX
CCR4-NOT complex
Exact source: GO:0030014
